Organism: Canis lupus familiaris
Source: Gene Ontology annotations
Aspect: biological process
Evidence codes: IEA electronic annotation

Genes annotated directly (2):
- CADPS (calcium dependent secretion activator): involved in, IEA
- CADPS2 (calcium dependent secretion activator 2): involved in, IEA

Further genes annotated to more specific terms (5):
STXBP2, STXBP3, UNC13A, UNC13B, UNC13C

GO term: dense core granule exocytosis
The secretion of molecules (e.g. neuropeptides, insulin-related peptides or neuromodulators such as serotonin and dopamine) contained within a membrane-bounced dense core granule by fusion of the granule with the plasma membrane of a cell in response to increased cytosolic calcium levels.
Identifier: GO:1990504
Synonyms: dense core vesicle exocytosis
Parent terms: is a calcium-ion regulated exocytosis; is a dense core granule localization; is a establishment of vesicle localization
Child terms with annotated genes: dense core granule priming (3); neuronal dense core vesicle exocytosis (5)
